Organism: Rattus norvegicus
Source: miEAA, GO Annotations indirect mature

microRNAs (3):
rno-miR-135a-5p, rno-miR-146a-5p, rno-miR-146b-5p

microRNA set: post-embryonic hemopoiesis (GO:0035166)
